Structure: descending neuron of the posterior brain DNp13 (male)
Species: Drosophila melanogaster
Database: Alliance of Genome Resources curated wild-type expression
Description: Doublesex-expressing adult descending neuron belonging to the DNp group in the male, having a cell body in the posterior medial protocerebrum, ventral to the pC1 cluster (Robinett et al., 2010; Wang et al., 2020). Compared to the female DNp13 cell, it has more periesophageal and subesophageal arborization, but less extensive arborization of higher regions (Wang et al., 2020). It extends along the full length of the ventral nerve cord, reaching the abdominal neuromere, but with less extensive arborization in this region than the female DNp13 cell (Wang et al., 2020). There is one of these cells per hemisphere (Robinett et al., 2010; Lillvis et al., 2024). It is activated by the presence of females, but not males (Takayanagi-Kiya and Kiya, 2019). It is cholinergic (Lillvis et al., 2024).
Identifier: FBbt:00049941
Synonyms: adult doublesex pMN1 neuron (male); DNp13 (male); doublesex-expressing posterior Medial Neuron 1 (male); dsx-expressing posterior Medial Neuron 1 (male); dsx-pMN1 (male)
Parent terms: is a descending neuron of the posterior brain DNp13; is a adult cholinergic neuron; part of male organism

Genes expressed here (1):
- fru (fruitless): (adult stage, in situ reporter) PMID:38295797
